Organism: Mus musculus
Source: Gene Ontology annotations
Aspect: biological process
Evidence codes: IBA biological aspect of ancestor; IEA electronic annotation; ISO sequence orthology

Genes annotated directly (2):
- Dctd (dCMP deaminase): involved in, IBA
- Dut (deoxyuridine triphosphatase): involved in, IEA; IBA; ISO

GO term: dUMP biosynthetic process
The chemical reactions and pathways resulting in the formation of dUMP, deoxyuridine monophosphate (2'-deoxyuridine 5'-phosphate).
Identifier: GO:0006226
Synonyms: dUMP anabolism; dUMP biosynthesis; dUMP formation; dUMP synthesis
Parent terms: is a pyrimidine deoxyribonucleoside monophosphate biosynthetic process; is a pyrimidine deoxyribonucleotide biosynthetic process; is a dUMP metabolic process
